Organism: Homo sapiens
Source: Enrichr
Each entry lists genes read from a pathway figure of a published paper.

PMC3680752 F10: PARP12, ARL2, TCEA2, ARHGAP18, ESR1
PMC3680934 F1: LATS2, LATS1, TAFAZZIN, MST1, NF2, CD44
PMC4979589 F7: GSK3B, APC, AXIN1, HES1, MUC4
PMC7851346 F8: FLT3, CSF2, CYP1A1, AHR, JAK2
PMC368161 F7: SET, FUS, GAN, ARNT, AHR, TWF1, PAF1
PMC3681701 F9: DES, RAB43, SMS-PS, RAB14, SMS, RAB30
PMC3682205 F3: RHEB, NEDD4, PTEN, TSC2, TSC1, PDK1, MTOR
PMC3683326 F3: PCNA, RAD21, CDK7, CAR14, CDK2, BUB3, SKP2, CA14
PMC5955138 F1: MGMT, MMP2, BAD, PTEN, MMP9, FOXO1, MDM2
PMC3684061 F4: PRSS1, CASR, SPINK1, CLDN2, CTRC, CFTR, TRY10
PMC5718814 F2: MYD88, AIM2, TBK1, IRF3, TLR9, IRF7, TLR3
PMC3684083 F2: SMAD3, SMAD2, BMP2, SMAD4, BRAF, MTOR, TGFBR1
PMC3684428 F1: TF, ELF2, XBP1, TRF, ATF6, ATF4
PMC3684428 F2: ATF3, TRB, BCL2, TRAF2, ATF4
PMC3684430 F1: ERO1A, BCL2, BAX, TRAF2, ATF4
PMC3686512 F1: WNT6, SFRP4, WNT5A, WNT7A, WNT2, WNT3, WNT4, WNT16
PMC3687624 F1: GSK3B, APC, LRP6, LRP5, SOST
PMC3688869 F5: SMAD2, DCC, CASP9, APC, BAD, BAX, CASP3, MSH2
PMC3689254 F3: ATF2, JUN, FOS, GRB2, EGFR
PMC3689254 F6: ATF2, PCNA, SRC, STAT1, FYN, MMP9
PMC3689263 F2: SRC, EGF, CDK6, CDK4, IGF1, MTOR
PMC6078181 F2: CXCL10, CD4, APC, CCL3, CFTR
PMC3066048 F1: COQ5, COQ3, COQ2, COQ7, COQ6
PMC3882864 F1: ATM, PVR, CD226, MICA, ATR, MICB
PMC3690365 F2: ATG7, MTOR, ATG14, ATG5, ATG13, ATG12
PMC3690396 F7: LATS2, LATS1, TAFAZZIN, MST1, SAV1
PMC6144451 F7: CLN3, CERS6, FAS, SMPD1, BAX, FADD, DEGS2, CERS2
PMC3690774 F5: AR, PROC, SMO, IFT172, MAP1B, TRPV1, ATOH1
PMC2600462 F5: RHEB, TSC2, EIF4E, MTOR, EGFR, SKP2
PMC3691611 F7: IL6, CNTF, STAT3, LIF, THY1
PMC3691765 F1: CAD, XIAP, FAS, FADD, BID
PMC3691765 F4: AR, BAD, BAX, REL, TNF, BID
PMC3691869 F6: EGF, STAT3, CTNNB1, EGFR, SH3GL2
PMC3693006 F4: MYD88, MAL, TRAF6, TIRAP, PDCD4, TLR4
PMC3693188 F1: ZAP70, BCL2, ATM, MCL1, MDM2
PMC3693464 F1: RHEB, ATM, NF1, PTEN, TSC2, TSC1, EGFR
PMC6943653 F1: HSF1, PIP, AKT2, PDK1, SGK1
PMC3513650 F1: RAD51, RAD52, EXO1, MRE11, BRCA1, BRCA2, PALB2, RAD50
PMC3694812 F1: TPK1, NRG1, NRG2, CDC42, CMKLR2
PMC3694812 F4: TPK1, TPM1, NRG1, NRG2, CDC42

Collection: PFOCR Pathways 2023
